Organism: Macaca mulatta
Source: Gene Ontology annotations
Aspect: biological process
Evidence codes: IEA electronic annotation

Genes annotated directly (3):
- CD44 (CD44 molecule): involved in, IEA
- HAS2 (hyaluronan synthase 2): involved in, IEA
- NR4A3 (nuclear receptor subfamily 4 group A member 3): involved in, IEA

GO term: positive regulation of monocyte aggregation
Any process that activates or increases the frequency, rate or extent of monocyte aggregation.
Identifier: GO:1900625
Synonyms: activation of mononuclear phagocyte aggregation; positive regulation of mononuclear phagocyte aggregation; up regulation of monocyte aggregation; up regulation of mononuclear phagocyte aggregation; up-regulation of monocyte aggregation; up-regulation of mononuclear phagocyte aggregation
Parent terms: is a regulation of monocyte aggregation; is a positive regulation of leukocyte cell-cell adhesion
Regulates: positively regulates monocyte aggregation
